Disease: primary ovarian insufficiency 17
Species: Xenopus tropicalis
Database: Alliance of Genome Resources disease annotations
Description: A primary ovarian insufficiency that is characterized by early cessation of menses after initial menarche, with small ovaries and uterus and that has material basis in homozygous mutation in the XRCC2 gene on chromosome 7q36.
Identifier: DOID:0080874
Synonyms: POF17; premature ovarian failure 17
Parent terms: is a primary ovarian insufficiency
Evidence codes: IEA electronic annotation

Associated genes (1):
- xrcc2 (DNA repair protein XRCC2-like): implicated via orthology, IEA based on XRCC2 (Hsa)
